GO term: regulation of glucagon secretion
Species: Sus scrofa
Database: Gene Ontology annotations
Description: Any process that modulates the frequency, rate or extent of the regulated release of glucagon.
Identifier: GO:0070092
Parent terms: is a regulation of peptide hormone secretion
Regulates: regulates glucagon secretion
Child terms with annotated genes: negative regulation of glucagon secretion (2)
Aspect: biological process
Evidence codes: IEA electronic annotation; ISS sequence or structural similarity

Genes annotated directly (2):
- IL6 (interleukin 6): involved in, IEA; ISS
- PASK (PAS domain containing serine/threonine kinase): involved in, IEA

Further genes annotated to more specific terms (2):
- LEP (leptin)
- SRRM3 (serine/arginine repetitive matrix 3)
